Organism: Mus musculus
Source: Enrichr library MGI Mammalian Phenotype 2017
Set type: genes associated with a phenotype

Genes (10):
- Hormad1 (HORMA domain containing 1)
- Hsf1 (heat shock factor 1)
- Lmna (lamin A)
- Mei4 (meiotic double-stranded break formation protein 4)
- Prdm9 (PR domain containing 9)
- Rad21l (RAD21-like (S. pombe))
- Spo11 (SPO11 initiator of meiotic double stranded breaks)
- Sun1 (Sad1 and UNC84 domain containing 1)
- Syce3 (synaptonemal complex central element protein 3)
- Trip13 (thyroid hormone receptor interactor 13)

Gene set: MP:0009451 abnormal chromosome pairing during meiosis
